Organism: Homo sapiens
Source: miEAA, HMDD precursor

microRNAs (8):
hsa-let-7b, hsa-let-7g, hsa-mir-143, hsa-mir-145, hsa-mir-155, hsa-mir-193b, hsa-mir-3613, hsa-mir-451a

microRNA set: Liposarcoma
